GO term: gallbladder development
Species: Danio rerio
Database: Gene Ontology annotations
Description: The progression of the gallbladder over time, from its initial formation to the mature structure. The gallbladder is a cavitated organ that stores bile.
Identifier: GO:0061010
Parent terms: is a animal organ development; part of hepaticobiliary system development
Aspect: biological process
Evidence codes: IMP mutant phenotype

Genes annotated directly (1):
- slx4 (SLX4 structure-specific endonuclease subunit homolog (S. cerevisiae)): acts upstream of or within, IMP PMID:25947162
